# primary ciliary dyskinesia 46

Organism: Rattus norvegicus
Source: Rat Genome Database disease ontology annotations
Evidence codes: ISO sequence orthology

A primary ciliary dyskinesia characterized by recurrent sinus and respiratory infections, with reduced pulmonary function and uncoordinated beating of respiratory cilia that has material basis in homozygous mutation in the STK36 gene on chromosome 2q35. Situs abnormalities have not been reported.

Genes annotated directly (1):
- Stk36 (serine/threonine kinase 36): ISO from OMIM; ISO from ClinVar PMID:24033266

Identifier: DOID:0070758
Synonyms: CILD46; STK36-related condition
Parent terms: is a autosomal recessive disease; is a primary ciliary dyskinesia
